# SCIO-469

Organism: Homo sapiens
Source: Harmonizome dataset CTD Gene-Chemical Interactions
Set type: chemical
Association: gene-chemical associations by manual literature curation
Measurement: association by literature curation

Genes (13):
MAPK14, CASP8, MAPK9, MAPKAPK2, CASP7, PARP1, CASP6, MAPK8, TP53, CASP9, MCL1, BCL2L1, CASP3

Link: http://ctdbase.org/detail.go?type=chem&acc=C499748
